Gene list: glomerular visceral epithelial cell development
Species: Danio rerio
Database: FishEnrichr library Phenotype GeneRIF Predicted zscore
Set type: genes predicted for the term from their co-expression with genes already linked to it

Genes (86):
epcam, itpr3, dock1, hmmr, olfm1a, aurka, cnp, ncaph, axin1, vangl2, cdt1, mylipa, ncapd2, plxnb2a.1, kif11, esco2, cdh1, cfl1l, slc25a25a, aspm, mid1ip1l, chd7, tjp3, tnpo2a, pwp2h,
buc, mtrex, rab8a, ahctf1, znf574, dnmt1, ajuba, pak4, flii, racgap1, caprin2, acvr2ba, pou5f3, aqp3a, ror2, sass6, gspt1l, grhl1, itgav, ubr3, st14a, pard6gb, galnt3, dtl, sox19b,
med14, cdc25b, prkci, irag2, cyp11a1.1, exoc5, nus1, hcfc1a, bmb, tfap2c, ninl, rrm2, nsmaf, kif7, itgb3a, ca15b, fgfr1a, ppp1r14aa, nanog, rbpja, uhrf1, upk3b, ctcf, sall4, hmgcs1,
urb2, gdf3, top2a, myh9a, lnx2b, cxadr, ctnna1, itga6b, tmprss4a, jmjd6, plk1
